Organism: Homo sapiens
Source: DisGeNET, all sources
Class: Disease or Syndrome; Congenital Abnormality

Score below 0.1, mostly text-mined (8):
AFP BCL2 CYP21A2 GRIK2 NTRK1 PTPRM SHOX DIP2C

Disease: Sex Chromosome Aberrations
UMLS: C0036868
